Zfp664 (zinc finger protein 664)
Mus musculus, DoRothEA, low-confidence levels D and E

Confidence scale: A (highest, curated) to E (lowest, predicted from motifs or co-expression)

Confidence E, positive mode of regulation (692):
1110059G10Rik, 1600012H06Rik, 6030458C11Rik, Abi2, Abitram, Acadm, Acbd5, Acss3, Actr8, Adam10, Adgra3, Afg3l2, Agap1, Aggf1, Agl, Aida, AK157302, Akap19, Aktip, Alad, Ankib1, Ankrd40, Ano5, Ano6, Ap3m1,
Ap5m1, Api5, Apool, Appbp2, Appl1, Arfgef2, Arhgap12, Arhgap35, Arhgap5, Arl1, Arl2bp, Arl5a, Arl6ip5, Armc1, Asf1a, Ash2l, Asnsd1, Asph, Asxl2, Ate1, Atg5, Atmin, Atp2c1, Atp6v1d, Atp9a,
Atpaf1, Atrn, Atrx, Atxn1l, AU015836, Avl9, AW549877, B230219D22Rik, Bag5, Baz1b, Bbx, Bcap29, Bckdhb, Bcl2l2, Bkgd, Bltp3a, Brcc3, Brd3os, Brd7, Brpf3, Btbd1, C130074G19Rik, C1galt1c1, Cab39, Canx,
Capn2, Caprin1, Capza2, Casd1, Cask, Cat, Cbx5, Ccdc25, Ccdc43, Ccdc50, Ccdc69, Ccdc91, Ccdc92, Ccnc, Ccng1, Ccny, Ccpg1, Cd2ap, Cdc42bpa, Cdc42se2, Cdk19, Cep104, Cep120, Cep20, Cep63,
Cep70, Cers6, Cert1, Cggbp1, Cgrrf1, Chchd4, Chd9, Chmp3, Chn2, Chpt1, Chuk, Cipc, Cisd2, Clcc1, Clcn3, Cldn12, Clock, Cmpk1, Cmtm4, Cnot6, Cnot7, Cog6, Commd2, Copb1, Cops2,
Cox11, Cpne3, Cpsf2, Creb1, Crebl2, Crk, Cryz, Csde1, Csnk2a1, Ctbp2, Cul2, Cul3, Cwc27, Cyb5a, Cyb5r4, D5Ertd579e, Dbt, Dcaf10, Dcaf11, Dcaf12, Dcaf17, Dcaf6, Dcaf7, Dck, Dcph1,
Dcun1d1, Ddx6, Dek, Dennd10, Dennd11, Denr, Dera, Desi2, Dhfr, Dipk1a, Dis3l, Dixdc1, Dlat, Dlg1, Dnajc10, Dnajc21, Dnajc24, Dnajc9, Dnal1, Dph3, Dpp8, Dpy19l3, Dram2, Dsg2, Dstn,
Dym, Dync1li2, Dynll2, Dyrk1a, Ebag9, Echdc1, Ecpas, Edem3, Efcab14, Ehbp1, Ei24, Eid1, Eif2ak1, Eif2ak2, Eif2ak4, Eif3a, Eif4e3, Eif4ebp2, Eif4g2, Eif5, Epb41l5, Epm2a, Erap1, Erbin, Erlec1,
Etfa, Exd2, Exoc5, Exoc6, Fahd1, Faim, Faiml, Fam120a, Fam168a, Fam168b, Fam199x, Fam20b, Fam219b, Fam3c, Fam98b, Fan1, Fbxl17, Fbxo25, Fbxo9, Fbxw2, Fer, Fitm2, Fnbp1l, Galnt1, Gatc,
Gde1, Get1, Gfpt1, Glo1, Gmcl1, Gmfb, Gmps, Gnpat, Gnptab, Gns, Golga4, Golga5, Golim4, Golm2, Golph3l, Gon7, Gpam, Gpatch11, Gpd1l, Gpn3, Gpr180, Grsf1, Gse1, Gsk3b, Gskip,
Guf1, H2az2, Hacd2, Hbs1l, Hdhd2, Heatr5a, Hectd1, Helq, Hibadh, Hint3, Hipk2, Hpf1, Htatsf1, Iars2, Icmt, Ifnar1, Ift57, Impa1, Impact, Inpp4a, Ipo11, Ipo5, Ipo9, Isca1, Isoc1,
Itfg1, Itpripl2, Itsn1, Jade3, Katnal1, Kcnh5, Kctd18, Kidins220, Kif1c, Kif3b, Kif5b, Klhdc10, Klhdc2, Klhl36, Klhl5, Klhl7, Kpna3, Kpnb1, Krcc1, Krit1, Ktn1, Kyat3, Larp1, Larp7, Lcorl,
Ldhb, Lin52, Lin54, Lin9, Lmbrd2, Lnpep, Lnx2, Lpgat1, Lrba, Lrrc58, Lrrcc1, Ltap1, Luzp1, Lypla1, Lyrm2, Lysmd3, Lzic, Magi3, Man1a2, Manea, Maoa, Mapk1, Mapk9, Mapkap1, Marchf5,
Mat2b, Mbtps1, Mcur1, Med1, Mff, Mfn1, Mfsd6, Micu2, Minpp1, Mkks, Mlec, Mmgt1, Mob1a, Mocs2, Morn2, Mras, Mrpl19, Mrpl30, Mrpl35, Mrpl42, Mrpl45, Msh3, Msi2, Mtfr1, Mtif2,
Mtm1, Mtmr6, Mturn, Mtus1, Mycbp2, Mzt1, Naa30, Naa50, Nbr1, Ncapg2, Ncoa1, Ncoa2, Ncoa6, Ncor1, Ndufs1, Nectin3, Nek4, Nfyb, Ngrn, Nipa1, Nipa2, Nipsnap2, Nlk, Nmt1, Nnt,
Nt5dc1, Nucks1, Nudt15, Nudt21, Nudt4, Nudt9, Nup88, Nus1, Oard1, Ociad1, Ola1, Osbpl1a, Paip1, Paip2, Pals1, Pank3, Parg, Parva, Pbrm1, Pcm1, Pcyox1, Pdik1l, Pdp2, Pdpk1, Pds5a,
Pdss2, Pdxdc1, Pdzd8, Pex11a, Pex13, Pex2, Pex26, Pggt1b, Phax, Phkb, Pigk, Pik3cb, Pkn2, Pkp4, Pla2g12a, Plpbp, Pnma1, Polr2k, Popdc3, Ppara, Ppm1h, Ppp1cc, Ppp2r5a, Ppp2r5c, Ppp4r3b,
Ppp6c, Prdm10, Prdx3, Prelid3b, Prkaa1, Prkacb, Prkar2a, Prkar2b, Prrc1, Prxl2a, Psip1, Psmd10, Pter, Ptgr1, Ptp4a2, Ptpn11, Ptpn9, Ptprf, Ptprk, Pura, Qser1, R3hdm1, Rab11fip2, Rab22a, Rab2a,
Rab4a, Rab5b, Rab6a, Rabl3, Rad1, Rad17, Rad21, Rad50, Rala, Ranbp2, Rap1a, Rap2a, Rapgef2, Rbbp4, Rbm41, Rc3h2, Rcbtb1, Rchy1, Rcn2, Rdh11, Rdx, Reep3, Reep5, Rfc1, Rgp1,
Rhobtb3, Rhot1, Rmdn1, Rmdn3, Rmnd5a, Rnf11, Rnf13, Rnf14, Rnf141, Rnf6, Rock2, Rp2, Rpl7l1, Rsph3a, Rsph3b, Rtl6, Rtn3, Rwdd4a, Rxylt1, Ryk, Sacm1l, Sap30l, Saraf, Sc5d, Scoc,
Scp2, Sec22c, Sec62, Sec63, Secisbp2l, Sephs2, Septin11, Serinc1, Setd3, Sh3bgrl2, Sh3yl1, Shld2, Shoc2, Sike1, Ska2, Skic3, Slain1, Slc12a2, Slc17a5, Slc25a16, Slc25a46, Slc25a51, Slc30a4, Slc30a5, Slc30a6,
Slc30a9, Slc35a5, Slc35f5, Slc39a9, Slc67a2, Slc9a6, Slc9d1, Sltm, Slu7, Smad2, Smad4, Smap1, Smim10l1, Smim14, Smim15, Smim30, Snap29, Snapc3, Snx13, Snx14, Snx18, Snx19, Snx24, Snx3, Snx30,
Snx4, Snx6, Snx7, Socs5, Socs6, Socs7, Sos2, Spast, Spin1, Srp9, Ssr3, St6gal1, St7, Stard3nl, Stard7, Stk39, Strbp, Stt3b, Stxbp4, Styx, Suclg2, Sybu, Synj2bp, Tab2, Taf8,
Taok3, Tbcel, Tcea1, Tcf12, Tdp2, Tes3-ps, Tex261, Tfam, Tfdp1, Tfdp2, Tgoln1, Thap12, Ticam1, Timm21, Tlcd4, Tm9sf2, Tmco1, Tmed2, Tmed4, Tmed5, Tmem106b, Tmem123, Tmem135, Tmem167, Tmem181a,
Tmem184c, Tmem192, Tmem245, Tmem248, Tmem59, Tmem64, Tmx1, Tmx4, Tnpo1, Togaram1, Tom1l1, Tomm20, Topbp1, Tor1b, Tpd52, Trak2, Trappc8, Trim2, Trim24, Trim37, Trim44, Trip11, Triqk, Ttc3, Ttc33,
Tulp4, Twf1, Txndc15, Txnl1, Tyw3, Uba3, Ube2j1, Ube2k, Ubfd1, Ubl3, Ubxn2a, Ubxn2b, Ubxn4, Ubxn7, Uevld, Uhmk1, Unc119b, Uqcrc2, Uri1, Usf3, Uso1, Usp16, Usp33, Usp34, Usp8,
Utp14a, Utp14b, Vamp3, Vangl1, Vapb, Vbp1, Vcpip1, Vezf1, Vkorc1l1, Vps26c, Vta1, Vti1b, Washc5, Wdr20, Wdr20rt, Wdr7, Wnk1, Wwp1, Yipf5, Yipf6, Yy1, Zbed3, Zbtb33, Zc3h14, Zcrb1,
Zdhhc2, Zdhhc20, Zdhhc3, Zdhhc4, Zfand6, Zfp106, Zfp507, Zfp78, Zfp91, Zfr, Zfyve9, Zhx1, Zmpste24, Zmynd11, Zscan2, Zscan29, Zyx
